Organism: Xenopus laevis
Source: Gene Ontology annotations
Aspect: biological process
Evidence codes: IDA direct assay; IEA electronic annotation; IMP mutant phenotype; ISS sequence or structural similarity

Genes annotated directly (6):
- adprhl1.L (ADP-ribosylhydrolase like 1 L homeolog): acts upstream of or within, IMP (part of cardiac ventricle development; part of heart development; part of ventricular cardiac myofibril assembly) PMID:32726316
- arpc2.L (actin related protein 2/3 complex subunit 2 L homeolog): acts upstream of or within, IEA
- catip.L (ciliogenesis associated TTC17 interacting protein L homeolog): acts upstream of or within, ISS
- rac1.L (Rac family small GTPase 1 L homeolog): acts upstream of or within positive effect, IDA PMID:32366678; IMP PMID:32366678; IDA (part of cell migration; part of lamellipodium assembly; part of filopodium assembly; part of embryonic cranial skeleton morphogenesis; occurs in migratory neural crest cell) PMID:32366678; IMP (part of cell migration; part of lamellipodium assembly; part of filopodium assembly; part of embryonic cranial skeleton morphogenesis; occurs in migratory neural crest cell) PMID:32366678
- was.L (WASP actin nucleation promoting factor L homeolog): acts upstream of or within, IEA
- was.S (WASP actin nucleation promoting factor S homeolog): acts upstream of or within, IEA

GO term: actin filament polymerization
Assembly of actin filaments by the addition of actin monomers to a filament.
Identifier: GO:0030041
Synonyms: actin polymerization
Parent terms: is a actin polymerization or depolymerization; is a protein polymerization
